GO term: coreceptor activity
Species: Xenopus tropicalis
Database: Gene Ontology annotations
Description: Combining with an extracellular or intracellular messenger, and in cooperation with a nearby primary receptor, initiating a change in cell activity.
Identifier: GO:0015026
Parent terms: is a signaling receptor activity
Aspect: molecular function
Evidence codes: IBA biological aspect of ancestor; IEA electronic annotation; IMP mutant phenotype

Genes annotated directly (3):
- mink1 (misshapen-like kinase 1): enables, IMP (part of canonical Wnt signaling pathway; occurs in cytosol; has input ctnnb1; has input hmga2) PMID:36572140
- ramp1 (receptor (G protein-coupled) activity modifying protein 1): enables, IEA; IBA
- ramp2 (receptor activity modifying protein 2): enables, IEA; IBA

Genes annotated directly: enables, IEA (4):
cxcr6, ramp3, ackr3, cd8b

Genes annotated directly: enables, IBA (5):
- hjv (hemojuvelin BMP co-receptor)
- ngfr (nerve growth factor receptor)
- nradd (neurotrophin receptor associated death domain)
- rgma (repulsive guidance molecule BMP co-receptor a)
- rgmb (repulsive guidance molecule BMP co-receptor b)
